microRNA set: Parkinsons Disease Pathway
Species: Homo sapiens
Database: miEAA, miRPathDB WikiPathways mature

microRNAs (12):
hsa-miR-125a-5p hsa-miR-155-5p hsa-miR-6076 hsa-miR-2861 hsa-miR-582-5p hsa-miR-6797-3p hsa-miR-34a-5p hsa-miR-1208 hsa-miR-181a-2-3p hsa-miR-144-5p hsa-miR-34b-3p hsa-miR-21-3p
